Regulator: E2F7 (E2F transcription factor 7)
Species: Homo sapiens
Database: RegNetwork

Targets (936):
CNOT9, H2BC17, LINC01116, SEZ6L2, LSG1, LINC00938, ZMAT1, MIR218-1, TACC3, DIDO1, MIR124-2HG, GLB1L2, PCDH18, ZNF280D, SPHK1, GGPS1, HOXA-AS3, DNAJB14, ZEB1, SP3, PIGF, GPAA1, LMNA, HAT1, MBD2,
SMC3, CDX4, YTHDC1, ZBTB22, TJP3, PEX12, LINC00114, MIR1244-3, ZNF503-AS2, CYP2R1, TCEANC2, MYCN, PRR14L, SGCZ, COLGALT1, TASOR, SEPTIN8, TRMT6, CSTF2T, MIR19B1, RTN4R, MIR1282, TOMM40, RAB3GAP1, TNXB,
GATA1, CDK5R1, MAPK8IP3, CDC25A, XRCC1, FBXO9, SMC4, ACTL10, PHOX2A, CAMK2A, NSD3, CNOT6L, TERF2IP, WDR62, REL-DT, SENP1, C6orf52, SCN8A, DNMT1, CDC6, SNAR-F, TMX2, SLC16A2, RPL36AL, PRR12,
CHMP4A, HNRNPDL, MCFD2, ALKBH5, BRSK2, PCDH7, CTDNEP1, RNF168, LOC285074, RSBN1, SNORA81, MYL3, RTBDN, DZIP1L, SULT4A1, MAPT-IT1, GMPPB, SNORA48, EPM2AIP1, LIN7A, NOL4L, BTBD10, TMEM200B, PRLHR, TMEM187,
ETF1, SLC10A7, BHLHE23, LOC283856, IPO11, PABIR2, PCNA, HNRNPUL1, GLUD1, TP53I13, PAN2, PRPS2, ZCCHC3, HMGA1, MORF4L1, SNORD2, SV2B, GIN1, NDUFC1, NR2F1, H3P6, SPCS3, SLC6A2, IGF2, NPAS3,
PPM1D, DDX42, TUFT1, KCNQ3, EIF5A, RAD23A, CHMP2A, PIGN, CYP19A1, NOTCH2, CTCF, CASC15, CDH16, SNORD12B, CSRNP1, RBM22, AP1S1, SALL1, NMT2, PCSK2, RPA2, APPL1, CCDC121, CCNT1, NR6A1,
SHROOM4, LINC00933, SCX, PARD6B, VAC14, ARHGEF9, GATA3-AS1, MIR378D2, CSRP2, NETO1, SLC22A23, TUBB, EPHB3, GTF3C2, NPR3, SETD2, MIR3615, SMS, KANSL1, LURAP1L, MYCNOS, WNT5A, KLHL35, CAP1, MAP3K7,
FBXW4, TXNDC11, TLE3, HORMAD1, ECPAS, FANCD2OS, MAMSTR, UXT-AS1, ZNF644, PEG3, RGMA, MIR1915, POLD2, TMEM108, DEK, PCNA-AS1, DYRK1A, GAMT, MIR17, ADCY1, STAG1, CAPRIN1, PLEKHH3, MYOZ3, IER5L,
UHRF1, SLC1A5, LAMTOR1, PRORP, BMP15, ZFX, PHC1, RNF227, CIDECP1, NHLRC2, FHOD1, RUMY4, EIF4A2, RHD, FOXRED1, ZACN, EIF4A1, ERF, ORC2, AIF1L, PKMYT1, ARHGAP36, MIR18A, LTBP4, OGFOD2,
MIR3143, EMC6, TYRO3, RPS6, PROX1, SMCHD1, DCTPP1, ARHGAP1, TEPSIN, DLEU1, ATF7, EPS15L1, XPO7, HCN3, ILF3-DT, SORCS2, ACTMAP, SNTA1, SMIM32, OXR1, NFATC4, HAUS8, SLITRK1, LRRC36, MIR129-2,
CHRM4, TRIM39-RPP21, NCBP2, TMEM80, GAPDH, NFATC2IP, INSM1, MCM7, MIR17HG, COPS6, SPSB1, CENPM, LIN52, DUOXA2, PABPC1, EPO, UBC, ITGA3, PIM1, OPRM1, PLEKHJ1, TMPO, FAM76B, TLL1, DENR,
SRSF7, HNRNPD, AMIGO1, CTDSPL, CRIM1-DT, LOC100132215, IGF1R, GLRA3, RSBN1L, STAG2, GNB3, SCAI, ING2, EXT1, ANKRD13D, UCK1, RASGRP3, BMPR1B, SRSF1, XRCC6, CES4A, RANBP1, KMT5A, DHX40, TPBGL,
TMEM53, UBE2D3, SAP30, SEMA6D, NR2C2AP, H3-3A, CRELD2, FCHSD1, DDX21, CREG1, YBX2, SNORD10, SNORA37, RUFY4, DACT2, MIR1247, MIR1248, OVOL2, SESN1, POLR3GL, KRT19, POLD3, MACIR, MIR4781, MRPL24,
ANAPC15, ST7, UTP4, SV2C, LRCH3, METTL3, ESYT1, UBE2M, ITGB1BP2, GAD1, PIP4K2B, LOC100133315, ATF5, ZNF653, ELAVL4, MIR1914, CCDC85C, SCRT2, ARID1A, GRWD1, CFAP57, C4orf33, LHX3, TFAP4, ARRDC3,
XPO1, MIR9-2HG, LINC00629, RAB11FIP5, MRTO4, SIX5, COG8, WNK1, C2CD2L, AHDC1, RPL15, EML2-AS1, CD151, IPO4, NLGN3, ZRANB3, RUMY2, PRR36, B4GALT1, GALNT11, PHKB, SEZ6, FARS2, GNB5, NKX6-2,
PRDM8, KIAA0825, LINC00466, DMC1, MCF2L, LINC01124, NFIL3, SLC39A14, EFNB1, SOX9, ZNF574, EFCAB7, DLG3, HCN4, ZIM2, SPRY2, DHRS3, ERI3, PTBP3, MCMBP, CHST14, GLI2, DHX30, STX5, ZNF444,
ALOXE3, CASP8AP2, CNOT10, AFG2B, H2AZ1, BAHCC1, ZNF804A, PPP1R9B, GON4L, PPCS, ZDHHC17, BAP1, TTI1, BRPF3, NPY1R, ZNF524, MIR4751, CBX8, PTPRB, CHRDL1, RBL1, RCOR2, IRX5, EHD1, SIK2,
NRK, MIR3618, MIR20A, STAT5B, AP4M1, SMARCE1, RPS20, SOX4, CTNNB1, NOTCH2NLA, GRIN3A, PCDHGA9, HOXB7, LPL, PGAP1, NUP153, E2F3, JUN-DT, CBX3, SLC16A6, H2AC12, MIR636, CHST11, MZT1, MCIDAS,
IGFBP3, TMEM60, PPP3CA, BACH1, NOG, SRCAP, TRADD, MIR1244-2, KANSL3, MIR1306, C17orf67, SLC41A1, POLR1G, SORL1, ZNF830, PLCL2, PROB1, FECH, MELK, RUNDC1, METTL15, KIAA1143, UNG, PRRT2, KCNA3,
MZB1, AGBL5, SHB, ERBIN, TLL2, FABP5P3, RAB11FIP3, P2RX3, RUSC1, FANCF, C2CD4C, MSH3, MDGA1, CLTA, ATPAF1, LRTOMT, FANCG, SRRM1, SLC20A1, GRM7, ADRM1, RAD51, GMNN, EMC3, PRKCE,
RUMY1, DHX9, MRFAP1, SLC25A31, NAA50, PLA2G15, AMIGO3, CRAMP1, PATL1, PRDM6, PHF5A, H2BC3, SCYL3, SAP30BP, RBPMS-AS1, OTUD7B, PIGV, TCF4, RASAL2, TYMP, ARSJ, TAP1, MIR618, APIP, NBEAL2,
CBFA2T2, HS3ST3B1, WRAP73, ATP5PF, NSF, HAMP, SLC4A2, ATP5PB, MEIS1-AS3, SP6, TRMT13, GGA1, HS6ST1, ZNF384, CDC42BPA, KCNC1, STK35, PDE4B, SUV39H1, CLPX, CRADD, PRRC2C, PTPN14, MIR26B, MIR4738,
RB1, NRGN, VAT1, SMG6, DCTN3, DUSP29, SETD1B, SAYSD1, MPPED2, ANO8, BROX, PHYHIPL, MCM10, SAP30L, MIR92A1, RAB11B, ARF5, NINL, CCDC59, ZEB2-AS1, MCM4, KCNQ4, CTDSP1, PAX6, SPMIP1,
TMEM132E-DT, AARSD1, LRRC4, CLK2, IGF2BP1, NASP, OTX1, NOLC1, HS6ST3, TAF7, LMAN2, NSFP1, BRD2, ZNF516, MGC12916, CSNK2B, UNCX, ST7-OT4, ATP10A, CSDE1, TSC22D1-AS1, ZIC4, FUS, PPIG, TEX9,
DLL4, SYP, GLCE, SEBOX, ENDOD1, RABL6, TMEM92, FBRSL1, LINC00602, MCM3, MIR130A, ALDOA, MIR935, ARHGAP6, UBE2S, SLC25A20, SNORD12, TRIP12, MBNL1, CBX6, ADAMTS19, MIR196B, EHBP1, MEPCE, MIR3917,
PPIE, PPP1R12B, TCP1, OR2C1, BABAM2, NFYC-AS1, LIN28B, PAGR1, BRD7, SUMO3, SLC6A4, HAPSTR1, GHRH, CARMIL2, YY1, CCNT2, SPACDR, ACBD6, THAP4, RAI1, NUP62, EFCAB5, TCEAL5, TACR3, ASTN1,
MYBL2, TMEM245, H2BC11, TMX2-CTNND1, BRPF1, DNAJC11, SEH1L, LINC01126, SLC30A1, GLYR1, CDH2, NECTIN3-AS1, LIN54, GARRE1, MXD3, HOXC10, RSRC2, TAFA4, USP2, LIN37, PTMA, TRAPPC11, RPL29, TRAF3, PRRG3,
CBX5, TMEM256, ATP2C2, ZNF771, CLK3, PCSK1, RABEP1, AKAP13, ADM, TPT1-AS1, SSBP3, GDE1, NDC1, NKD2, GPR19, PCDHB10, ERH, LRRFIP1, KLHDC1, CELF4, OTX2, FZD9, ARHGAP11A, SIVA1, GPRC5B,
LINC00473, SOX15, PTH2, KCNA7, SNORA29, ANTKMT, GALR2, SYNGR3, ZFAS1, CCT6B, CBX1, SNORD54, XIAP, SCARNA11, LOC728392, MIR196A2, AMPD2, LINC01619, IL4I1, REEP1, OARD1, HCFC1, RHOBTB1, RBM26-AS1, TUG1,
STOML2, USP44, RTKN, CNBP, CNNM3, HMGB2, DOCK9, MRPL49, ZGRF1, RIMS2, DUSP4, SNORA4, RBM12B-AS1, BARX1, CRABP1, CCDC12, NKX2-4, ECEL1, TMEM132E, DIAPH1, KDM6A, NES, XKR5, MIR1227, MSH6,
PCDHGC3, SUMO2, BCL6B, PPP6R3, H2BC4, MAP7D1, PARD3, TSPAN7, EML6, KLF9, SNORA63, CCT3, SSBP4, CIMAP1B, DTL, KLHDC3, FUT2BP, SPOCK3, WNT9A, IGF2R, PHOX2B, FBXO2, PDCD7, DAXX, BSPRY,
CBLB, PTPRK, HIRA, MAFA, GTPBP1, CPNE5, PRPF38A, SYNE1, APBB2, SDC1, CHCHD7, LTN1, ETS1, LATS2, ENKD1, PAK6-AS1, LACTB2-AS1, CREG2, XKR7, SOX3, NSFL1C, PANK2, MCM6, SRP68, FBLN1,
E2F1, HOXA10, NLGN2, WBP2NL, CNNM1, LOC150776, TRA2B, USP49, NTRK3, TGFBR1, DNAH6, ARF3, NIPBL, N4BP2L1, H2AC11, NXT2, STMN1, CAMK2B, MIR1915HG, SNORA67, GPR158, RASSF4, CAMK2N2, CA2, SLC12A2,
GBX2, KIRREL1, UXS1, RIPOR1, SLC35A3, TENT4A, MCM5, GEN1, THEM6, HNRNPA0, EDEM3, CADPS, MORC4, ZRANB2-AS1, TRIP10, EN2, FPGT, PDGFA, CACHD1, PXMP2, TMEM143, CFL1, PRODH, MIS12, CDKN1B,
ZNF180, TRIM37, UBR7, FEZF1, DNAJC9-AS1, FPGT-TNNI3K, SIM2, MIMT1, IL1RAPL1, SCUBE3, HOXC12, HES7, CDCA7, ATP8B5P, HUS1B, ATAD1, POLA2, H2AC13, H2AX, HOXB9, KCNS2, POLR2M, ATL3, PPRC1, NALF1,
LHX2, KCND2, KCNRG, MIR19A, STUM, SFT2D3, NHERF1, B3GALT6, NUP155, IDH3G, PTPRZ1, POU4F1, SRSF2, MAPT, ZBTB4, HOTTIP, GCH1, RHCE, GNAO1-AS1, ARL6IP6, PIMREG, LRRC4C, SMIM5, TRIM39, RBM28,
CATSPERD, HTR7, LGI2, MUM1, APOM, ADCY10, PPP1R7, SP8, RET, IFT43, ARMC5, SNORD12C, TAS2R38, SLC25A32, TADA3, RHOC, TBX19, VAMP3, LPAR2, CLIC1, SUGP1, TMEM256-PLSCR3, CHRD, GINS1, ABHD10,
TMEM179B, H3C10, NECTIN1, MIR1244-1, TRAPPC9, MIRLET7I, FOXL3-OT1, GAL3ST4, HDAC8, ITPR1, NELL2
